GO term: endosome membrane
Species: Mus musculus
Database: Gene Ontology annotations
Description: The lipid bilayer surrounding an endosome.
Identifier: GO:0010008
Synonyms: endosomal membrane
Parent terms: is a cytoplasmic vesicle membrane; is a bounding membrane of organelle; part of endosome
Child terms with annotated genes: ESCRT I complex (12); ESCRT II complex (3); ESCRT III complex (11); cytoplasmic side of endosome membrane (8); extrinsic component of endosome membrane (3); early endosome membrane (207); late endosome membrane (176); Vps55/Vps68 complex (4); endolysosome membrane (8); recycling endosome membrane (101); postsynaptic endosome membrane (13); presynaptic endosome membrane (2)
Aspect: cellular component
Evidence codes: EXP inferred from experiment; IBA biological aspect of ancestor; IC inferred by curator; IDA direct assay; IEA electronic annotation; IMP mutant phenotype; ISO sequence orthology; ISS sequence or structural similarity; TAS traceable author statement

Genes annotated directly (69):
- Slc11a1 (solute carrier family 11 (proton-coupled divalent metal ion transporters), member 1): is active in, IBA | located in, IDA PMID:9034150
- Arhgap32 (Rho GTPase activating protein 32): located in, EXP PMID:17663722; IEA; ISO
- Ticam2 (TIR domain containing adaptor molecule 2): is active in, ISO
- Ap3d1 (adaptor-related protein complex 3, delta 1 subunit): is active in, IBA | located in, IDA PMID:16162817; IEA; ISO
- Vps45 (vacuolar protein sorting 45): located in, IDA PMID:9045632; IEA
- Steap3 (STEAP family member 3): located in, EXP PMID:16227996; IMP PMID:18955558; IEA
- Clcn4 (chloride channel, voltage-sensitive 4): is active in, IBA | located in, ISS; ISO
- Rep15 (RAB15 effector protein): is active in, IBA | located in, IEA; ISO
- Vac14 (Vac14 homolog (S. cerevisiae)): is active in, IBA | located in, EXP PMID:19037259; IEA; ISO
- Dll3 (delta like canonical Notch ligand 3): located in, TAS
- Rab23 (RAB23, member RAS oncogene family): is active in, IBA | located in, EXP PMID:14617350; IDA PMID:16463280; IEA
- Cc2d1b (coiled-coil and C2 domain containing 1B): located in, IDA PMID:26720614
- Snx3 (sorting nexin 3): located in, ISS; ISO
- Clcn3 (chloride channel, voltage-sensitive 3): is active in, IBA | located in, IDA PMID:28972156
- Clcn5 (chloride channel, voltage-sensitive 5): is active in, IBA | located in, ISS; IEA
- Zdhhc11 (zinc finger, DHHC domain containing 11): located in, IDA PMID:23687301; IEA
- H2-DMb2 (histocompatibility 2, class II, locus Mb2): located in, IDA PMID:7584146
- Tmem108 (transmembrane protein 108): is active in, IBA | located in, IDA PMID:17287360; IEA
- Ackr5 (atypical chemokine receptor 5): located in, EXP PMID:37554323; IEA; ISO
- Slc46a2 (solute carrier family 46, member 2): located in, EXP PMID:28539433; IEA; ISO
- Osbpl6 (oxysterol binding protein-like 6): located in, EXP PMID:30028970; IEA; ISO
- Steap2 (six transmembrane epithelial antigen of prostate 2): located in, EXP PMID:16609065; IEA
- Sbf2 (SET binding factor 2): located in, EXP PMID:23297362; IEA
- Zdhhc1 (zinc finger, DHHC domain containing 1): located in, IDA PMID:23687301; IEA
- Rab10 (RAB10, member RAS oncogene family): is active in, ISO | located in, ISS; IEA; ISO
- H2-DMa (histocompatibility 2, class II, locus DMa): located in, IDA PMID:7985028
- Rab15 (RAB15, member RAS oncogene family): is active in, IBA | located in, ISO
- Ehd1 (EH-domain containing 1): located in, ISS; ISO; IEA
- Mtmr2 (myotubularin related protein 2): located in, EXP PMID:23297362; IEA
- Fig4 (FIG4 phosphoinositide 5-phosphatase): located in, EXP PMID:19037259; IEA; ISO
- Slc15a3 (solute carrier family 15, member 3): located in, IDA PMID:24695226; IEA
- Slc26a9 (solute carrier family 26, member 9): is active in, ISS; ISO
- Vps29 (VPS29 retromer complex component): located in, EXP PMID:15965486; IEA
- Slc48a1 (solute carrier family 48 (heme transporter), member 1): located in, EXP PMID:23395172; IEA; ISO
- Notch1 (notch 1): located in, TAS
- Atp6ap2 (ATPase, H+ transporting, lysosomal accessory protein 2): located in, IDA PMID:30985297; IEA
- Chmp4b (charged multivesicular body protein 4B): located in, IDA PMID:26720614; IEA
- Sphk1 (sphingosine kinase 1): located in, EXP PMID:24929359; EXP PMID:27806293; IEA; ISO
- Clec16a (C-type lectin domain family 16, member A): located in, EXP PMID:24949970; IEA
- Snx17 (sorting nexin 17): located in, IEA; ISO PMID:23382219
- Atp6v0a2 (ATPase, H+ transporting, lysosomal V0 subunit A2): located in, EXP PMID:16415858; IEA
- Treml4 (triggering receptor expressed on myeloid cells-like 4): colocalizes with, IDA PMID:25848864
- Mtmr4 (myotubularin related protein 4): is active in, ISS; ISO
- Dcstamp (dendrocyte expressed seven transmembrane protein): located in, IDA PMID:18653699
- Ntrk2 (neurotrophic tyrosine kinase, receptor, type 2): located in, EXP PMID:14581459; IEA
- Abcb6 (ATP-binding cassette, sub-family B member 6): located in, EXP PMID:23519333; IEA; ISO
- Aqp2 (aquaporin 2): located in, IC PMID:10191086
- Tbc1d5 (TBC1 domain family, member 5): is active in, IBA | located in, IEA; ISO
- Htr4 (5 hydroxytryptamine (serotonin) receptor 4): located in, EXP PMID:15466885; IEA
- Rab35 (RAB35, member RAS oncogene family): is active in, IBA | located in, ISS; ISO
- Atp6ap1 (ATPase, H+ transporting, lysosomal accessory protein 1): is active in, IMP PMID:22087256
- Pmepa1 (prostate transmembrane protein, androgen induced 1): located in, ISS; ISO
- Cd63 (CD63 antigen): located in, IEA; ISO; ISO PMID:15229288
- Slc15a4 (solute carrier family 15, member 4): located in, IDA PMID:24695226; IDA PMID:29784761; IEA
- Ankfy1 (ankyrin repeat and FYVE domain containing 1): is active in, IBA | located in, IDA PMID:10092534; IEA; ISO
- Cd1d1 (CD1d1 antigen): located in, EXP PMID:11754812; IEA; ISO
- Steap1 (six transmembrane epithelial antigen of the prostate 1): located in, EXP PMID:16609065; IEA
- Rab7 (RAB7, member RAS oncogene family): is active in, ISO | located in, ISS; IEA; ISO
- Rab22a (RAB22A, member RAS oncogene family): located in, EXP PMID:27718357; IEA
- Tom1 (target of myb1 trafficking protein): located in, EXP PMID:25588840; ISS; IEA; ISO
- Usp8 (ubiquitin specific peptidase 8): located in, IDA PMID:16120644; IEA; ISO
- Wdr44 (WD repeat domain 44): is active in, IBA; IEA; ISO | located in, ISS; IEA; ISO
- Cc2d1a (coiled-coil and C2 domain containing 1A): located in, IDA PMID:26720614
- Abhd17a (abhydrolase domain containing 17A): is active in, IBA | located in, IEA; ISO
- Atp8a2 (ATPase, aminophospholipid transporter-like, class I, type 8A, member 2): located in, EXP PMID:24413176; IEA
- Slc9b2 (solute carrier family 9, subfamily B (NHA2, cation proton antiporter 2), member 2): located in, IDA PMID:23720317; IEA
- Uba1 (ubiquitin-like modifier activating enzyme 1): colocalizes with, IEA; ISO
- Plekhm2 (pleckstrin homology and RUN domain containing M2): is active in, IBA | located in, ISO
- Abcg4 (ATP binding cassette subfamily G member 4): located in, IDA PMID:17916878; IEA

Genes annotated directly: located in, ISS; IEA; ISO (79):
Rhob Gimap5 Pld3 Ret Litaf Pip5k1c Rnf167 Ncdn Thsd1 Tmem45b Anxa1 Tmem165 Gpr62 Slc6a4 Ffar4 Arhgap10 Tab2 Tmem150b Fzd7 Snx16 Itch Vps41 Furin Rffl Wdr81
Abca2 Itm2b Wdr91 Rab8b Coro1c Gga1 Vps53 Ube2d3 Ncf4 Scyl2 Tasl Plekhm1 Mrc1 Commd1 Gpr61 Sppl2b Pi4k2a Mfsd8 Nsg2 Numb Rhov Lamp1 Sorl1 Sort1 Gga3
Igf2r Plin3 Lamp5 Tmbim1 Sun2 Vps52 Rab11a Lamp2 Slc30a4 Abcc5 Gpr135 Kif13a Tmem175 Cptp Tlr8 Slc9a6 Mical1 Marchf2 Fcgrt Arhgap26 Egfr Tmem151a Atg16l1 Snx18 Rab8a
Ap1g2 Slc30a2 Nsg1 Rab5a

Genes annotated directly: located in, ISO (7):
- Cubn (cubilin)
- Micall1 (microtubule associated monooxygenase, calponin and LIM domain containing -like 1)
- Gimap3 (GTPase, IMAP family member 3)
- Tsg101 (tumor susceptibility gene 101)
- Dnajc13 (DnaJ heat shock protein family (Hsp40) member C13)
- Rnf144a (ring finger protein 144A)
- Shc1 (src homology 2 domain-containing transforming protein C1)

Genes annotated directly: located in, IEA; ISO (28):
- Arf6 (ARF GTPase 6)
- Arhgap1 (Rho GTPase activating protein 1)
- Becn1 (beclin 1, autophagy related)
- Chmp1b (charged multivesicular body protein 1B)
- Chmp6 (charged multivesicular body protein 6)
- Ctsd (cathepsin D)
- Ehd2 (EH-domain containing 2)
- Erbb2 (erb-b2 receptor tyrosine kinase 2)
- Grb14 (growth factor receptor bound protein 14)
- Myo1b (myosin IB)
- Ndfip1 (Nedd4 family interacting protein 1)
- Ndfip2 (Nedd4 family interacting protein 2)
- Oca2 (oculocutaneous albinism II)
- Pikfyve (phosphoinositide kinase, FYVE type zinc finger containing)
- Rabepk (Rab9 effector protein with kelch motifs)
- Snf8 (SNF8, ESCRT-II complex subunit, homolog (S. cerevisiae))
- Snx5 (sorting nexin 5)
- Tfrc (transferrin receptor)
- Tpcn2 (two pore segment channel 2)
- Tyrp1 (tyrosinase-related protein 1)
- Vps25 (vacuolar protein sorting 25)
- Vps26a (VPS26 retromer complex component A)
- Vps28 (vacuolar protein sorting 28)
- Vps35 (VPS35 retromer complex component)
- Vps37b (vacuolar protein sorting 37B)
- Vps4a (vacuolar protein sorting 4A)
- Vps4b (vacuolar protein sorting 4B)
- Wipi1 (WD repeat domain, phosphoinositide interacting 1)

Genes annotated directly: located in, ISS; IEA (13):
- Amn (amnionless)
- Aqp4 (aquaporin 4)
- Cd164 (CD164 antigen)
- Dio3 (deiodinase, iodothyronine type III)
- Gga2 (golgi associated, gamma adaptin ear containing, ARF binding protein 2)
- Laptm4b (lysosomal-associated protein transmembrane 4B)
- Slc46a1 (solute carrier family 46, member 1)
- Spns2 (SPNS lysolipid transporter 2, sphingosine-1-phosphate)
- Stx12 (syntaxin 12)
- Tlr3 (toll-like receptor 3)
- Tm9sf2 (transmembrane 9 superfamily member 2)
- Tmem151b (transmembrane protein 151B)
- Znrf2 (zinc and ring finger 2)

Genes annotated directly: is active in, IEA; ISO (5):
Dctn1 Rilp Ticam1 Tlr4 Traf3

Genes annotated directly: is active in, IBA (6):
Abhd17b, Abhd17c, Acap1, Slc11a2, Slc66a2, Vps13c

Genes annotated directly: located in, IEA (24):
Cd68, Vta1, Acap3, Parm1, Plekhf2, Rab11fip3, Tlr7, Snx25, Litafd, Golim4, Praf2, Sting1, Steap4, Tom1l1, Leprot, Chmp4c, Rhobtb1, Chmp5, Gnpnat1, Snx10, Chmp1a, Rhobtb2, Dtnbp1, Tlr13

Genes annotated directly: is active in, IBA | located in, ISS; IEA; ISO (7):
Acap2, Appl1, Appl2, Snx1, Snx2, Tpcn1, Vps13a

Further genes annotated to more specific terms (300):
Abca3 Abca5 Abca7 Abcb11 Abhd6 Akap5 Anp32e Anxa2 Anxa6 Anxa8 Ap5m1 Ap5s1 App Arc Arl8a Arl8b Atg9a Atg9b Atp10b Atp11b Atp11c Atp13a2 Atp13a3 Atp13a4 Atp13a5
Atp7a Atp9a B2m Baiap3 Bok Cd274 Cd300lg Cdc50a Cdip1 Cftr Chmp1b2 Chmp2a Chmp2b Chmp3 Chmp7 Clcn6 Clec10a Clip3 Cln3 Clvs1 Clvs2 Cmtm6 Cyb561a3 D130043K22Rik Dagla
Diaph3 Dop1b Dtx3l Dync1li1 Dysf Eea1 Ehd3 Ehd4 Elapor1 Entrep1 Epha4 Epha8 Ephb1 Eps15 Fcmr Fgd2 Galntl5 Gpnmb Gpr65 Gria1 Gripap1 H2-Aa H2-Ab1 H2-D1 H2-DMb1
H2-Ea H2-Eb1 H2-Eb2 H2-K1 H2-L H2-M10.1 H2-M10.2 H2-M10.4 H2-M2 H2-M3 H2-Oa H2-Ob H2-Q1 H2-Q10 H2-Q2 H2-Q4 H2-Q6 H2-Q7 H2-Q8 H2-T23 Hgs Hps6 Hsd17b6 Ifitm1 Ifitm2
Ifitm3 Ifitm6 Ifitm7 Inpp4a Inpp5b Insr Irgm1 Kcnh1 Kcnk6 Kif16b Kir3dl1 Kir3dl2 Lamp3 Lamtor1 Lamtor2 Lamtor3 Lamtor4 Lamtor5 Laptm4a Ldlr Ldlrad4 Leprotl1 Llgl1 Lztr1 Mapkap1
Marchf1 Marchf3 Marchf8 Mcoln1 Mcoln2 Mcoln3 Mgl2 Mitd1 Mkln1 Mmd Mmgt1 Mmgt2 Mon2 Mr1 Mreg Mvb12a Mvb12b Myo5b Myof Napepld Ndrg1 Neu3 Npc1 Ntrk1 Ocrl
Or51e2 Osbpl11 Osbpl9 Pacsin2 Pdlim4 Pi4k2b Pigr Pip4p1 Pip4p2 Pla2g4b Pla2g4e Pld1 Plekhb2 Plpp2 Pmel Pml Ppp1r21 Psen1 Psen2 Rab11b Rab11fip2 Rab11fip4 Rab11fip5 Rab12 Rab13
Rab14 Rab17 Rab21 Rab27a Rab27b Rab39a Rab44 Rab4a Rab4b Rab5b Rab5c Rabgef1 Rac1 Rap2a Rap2b Rap2c Rbsn Rcc2 Rmc1 Rnf13 Rnft1 Rufy1 Scamp1 Scamp2 Scamp3
Scamp4 Scamp5 Sh3gl1 Sh3gl3 Slc1a1 Slc26a7 Slc29a3 Slc30a10 Slc30a3 Slc31a1 Slc31a2 Slc35d3 Slc36a2 Slc38a9 Slc39a14 Slc39a4 Slc5a7 Slc9a3 Slc9a5 Slc9a7 Slc9a8 Slc9a9 Snx12 Snx13 Snx14
Snx19 Snx20 Snx21 Snx27 Snx30 Snx4 Snx6 Snx7 Snx8 Sorcs2 Spaar Sppl2a Stam Stam2 Stard3 Stard3nl Stoml1 Stx11 Stx6 Stx7 Stx8 Syndig1 Syt11 Syt5 Tecpr1
Tlr9 Tmem106b Tmem163 Tmem184a Tmem207 Tmem50a Tmem50b Tmem59 Tmem63a Tmem63b Tmem72 Tmem9 Tmem9b Tmub1 Tspan15 Ubap1 Ubap1l Ubxn6 Uevld Vamp3 Vamp4 Vamp7 Vamp8 Vopp1 Vps11
Vps13b Vps16 Vps18 Vps33a Vps33b Vps36 Vps37a Vps37c Vps37d Vps39 Vti1b Washc1 Washc2 Washc3 Washc4 Washc5 Wls Yipf1 Yipf2 Zdhhc2 Zfyve16 Zfyve27 Zfyve28 Zfyve9 Zmpste24
